guanosine-3',5'-bis(diphosphate) 3'-diphosphatase activity
Pseudomonas aeruginosa PAO1, Gene Ontology annotations

Catalysis of the reaction: guanosine 3',5'-bis(diphosphate) + H2O = diphosphate + GDP + H+.

Identifier: GO:0008893
Synonyms: guanosine-3',5'-bis(diphosphate) 3'-diphosphohydrolase activity; guanosine-3',5'-bis(diphosphate) 3'-pyrophosphohydrolase activity
Parent terms: is a diphosphoric monoester hydrolase activity
Aspect: molecular function
Evidence codes: IBA biological aspect of ancestor; IEA electronic annotation

Genes annotated directly (3):
- PA0431 (hypothetical protein): enables, IBA
- relA (GTP pyrophosphokinase): enables, IBA
- spoT (guanosine-3',5'-bis(diphosphate) 3'-pyrophosphohydrolase): enables, IEA; IBA
